# regulation of interleukin-4-mediated signaling pathway

Organism: Bos taurus
Source: Gene Ontology annotations
Aspect: biological process
Evidence codes: IEA electronic annotation

Any process that modulates the frequency, rate or extent of interleukin-4-mediated signaling pathway.

Genes annotated directly (1):
- CD83 (CD83 molecule): involved in, IEA

Further genes annotated to more specific terms (3):
- CD40 (CD40 molecule)
- PARP14 (poly(ADP-ribose) polymerase family member 14)
- PTPRC (protein tyrosine phosphatase receptor type C)

Identifier: GO:1902214
Synonyms: regulation of IL-4-mediated signaling pathway; regulation of interleukin-4-mediated signalling pathway
Parent terms: is a regulation of cytokine-mediated signaling pathway
Regulates: regulates interleukin-4-mediated signaling pathway
Child terms with annotated genes: negative regulation of interleukin-4-mediated signaling pathway (1); positive regulation of interleukin-4-mediated signaling pathway (2)
